Organism: Homo sapiens
Source: Harmonizome dataset Pathway Commons Protein-Protein Interactions
Set type: interacting protein
Association: protein-protein associations from low-throughput or high-throughput protein-protein interaction data
Measurement: association by data aggregation

Genes (65):
- AHDC1 (AT-hook DNA binding motif containing 1)
- AJUBA (ajuba LIM protein)
- ALYREF (Aly/REF export factor)
- AURKA (aurora kinase A)
- BPTF (bromodomain PHD finger transcription factor)
- BRWD1 (bromodomain and WD repeat domain containing 1)
- CBX6 (chromobox 6)
- CDK11A (cyclin dependent kinase 11A)
- CDK11B (cyclin dependent kinase 11B)
- CEP350 (centrosomal protein 350)
- CHAF1A (chromatin assembly factor 1 subunit A)
- CPAP (centrosome assembly and centriole elongation protein)
- DACT1 (dishevelled binding antagonist of beta catenin 1)
- DCAF12L2 (DDB1 and CUL4 associated factor 12 like 2)
- DNMT1 (DNA methyltransferase 1)
- ELP4 (elongator acetyltransferase complex subunit 4)
- ERCC6L2 (ERCC excision repair 6 like 2)
- ESF1 (ESF1 nucleolar pre-rRNA processing protein)
- GNL3 (G protein nucleolar 3)
- H1-10 (H1.10 linker histone)
- H1-2 (H1.2 linker histone, cluster member)
- H1-4 (H1.4 linker histone, cluster member)
- H2AC4 (H2A clustered histone 4)
- H2BC3 (H2B clustered histone 3)
- H3-4 (H3.4 histone, cluster member)
- H4C6 (H4 clustered histone 6)
- IGF2BP1 (insulin like growth factor 2 mRNA binding protein 1)
- IGF2BP2 (insulin like growth factor 2 mRNA binding protein 2)
- IGF2BP3 (insulin like growth factor 2 mRNA binding protein 3)
- ILF2 (interleukin enhancer binding factor 2)
- ILF3 (interleukin enhancer binding factor 3)
- KHDRBS1 (KH RNA binding domain containing, signal transduction associated 1)
- KIF20B (kinesin family member 20B)
- KNL1 (kinetochore scaffold 1)
- KRI1 (KRI1 homolog)
- LAS1L (LAS1 like ribosome biogenesis factor)
- LTV1 (LTV1 ribosome biogenesis factor)
- MOV10 (Mov10 RNA helicase)
- NCOA5 (nuclear receptor coactivator 5)
- NCOR2 (nuclear receptor corepressor 2)
- NOA1 (nitric oxide associated 1)
- NUCLEOLIN (nucleolin multifunctional protein)
- NUMA1 (nuclear mitotic apparatus protein 1)
- PABPC1 (poly(A) binding protein cytoplasmic 1)
- PHC2 (polyhomeotic homolog 2)
- PPP1R3A (protein phosphatase 1 regulatory subunit 3A)
- RAD17 (RAD17 checkpoint clamp loader component)
- RING1 (ring finger protein 1)
- RNF2 (ring finger protein 2)
- RTL9 (retrotransposon Gag like 9)
- SASS6 (SAS-6 centriolar assembly protein)
- SCML2 (Scm polycomb group protein like 2)
- SMAD9 (SMAD family member 9)
- SSB (small RNA binding exonuclease protection factor La)
- STK24 (serine/threonine kinase 24)
- TOPAZ1 (testis and ovary specific TOPAZ 1)
- TTN (titin)
- UBC (ubiquitin C)
- UBE2O (ubiquitin conjugating enzyme E2 O)
- ULK2 (unc-51 like autophagy activating kinase 2)
- WRAP73 (WD repeat containing, antisense to TP73)
- YBX1 (Y-box binding protein 1)
- ZMYM4 (zinc finger MYM-type containing 4)
- ZNF33A (zinc finger protein 33A)
- ZNF33B (zinc finger protein 33B)

Set: CEP135
centrosomal protein 135kDa. This gene encodes a centrosomal protein, which acts as a scaffolding protein during early centriole biogenesis, and is also required for centriole-centriole cohesion during interphase. Mutations in this gene are associated with autosomal recessive primary microcephaly-8. [provided by RefSeq, Jun 2012] (NCBI Entrez Gene Database, 9662)
Link: http://www.ncbi.nlm.nih.gov/gene/9662
